Organism: Homo sapiens
Source: Enrichr library InterPro Domains 2019
Set type: genes whose proteins contain a domain or belong to a family
Resource: https://www.ebi.ac.uk/interpro/

Genes (17):
- LGALS1 (galectin 1)
- LGALS12 (galectin 12)
- LGALSL (galectin like)
- LGALS4 (galectin 4)
- GRIFIN (galectin-related inter-fiber protein)
- LGALS13 (galectin 13)
- LGALS14 (galectin 14)
- LGALS16 (galectin 16)
- LGALS9 (galectin 9)
- LGALS8 (galectin 8)
- LGALS9B (galectin 9B)
- LGALS2 (galectin 2)
- LGALS7B (galectin 7B)
- LGALS7 (galectin 7)
- CLC (Charcot-Leyden crystal galectin)
- LGALS3 (galectin 3)
- LGALS9C (galectin 9C)

Set: Galectin, carbohydrate recognition domain
